Gene list: medial septum
Species: Homo sapiens
Database: Harmonizome dataset TISSUES Text-mining Tissue Protein Expression Evidence Scores
Description: A nucleus in the septal area, coextensive with the diagonal band of Broca; it has afferent and cholinergic efferent connections with a variety of forebrain and brain stem areas including the hippocampus, the lateral hypothalamus, the tegmentum, and the amygdaloid bodies. (BRENDA Tissue and Enzyme Source Ontology, BTO_0002446)
Set type: tissue
Association: protein-tissue associations from automated text-mining of biomedical literature
Measurement: association by text-mining

Genes (123):
CHAT ACHE NGF PVALB NGFR PEBP1 GNRH1 GAL SLC18A3 GAD2 CALB1 CALB2 FOS CA13 BDNF GAD1 HTR1A HCRT TECTA FAM193A BCHE TRH TH CA4 SST
CHRNA4 RLN3 NPS SLC17A6 TAC1 DBH NPY NTS LGI2 CINP GRIA1 DPYSL2 TRHDE SLC17A8 LGI4 CHRM2 SEMA3C RBFOX3 NES CNTF PSEN1 CA1 LGI3 GRIA4 CCK
CHRM1 NVL TAC3 TACR3 UTS2B CA3 NTRK1 HCN1 CRHR1 SLC6A1 EIF4G2 TTC34 ESR1 NTSR1 OPRM1 MARCHF7 PLLP TRPC7 TACR2 CRH JUN CNR1 NTSR2 LHX5 TACR1
INSRR NR3C1 NTF3 SDF4 CREB1 LPP POMC HTR3A DLAT GRIN2D RANBP1 SULT4A1 ESR2 NLGN2 PLCB4 DNPH1 ARX HTN3 LHX8 PMCH SEMA3E GFAP NTF4 DECR1 GRK2
RELN CAMK2G ADCYAP1 AACS FGF2 HSD11B2 PSEN2 PDYN SCRT1 GALR3 RXFP3 ADNP ABAT DRD2 PHLPP1 GLB1 CHRM3 GRM1 LHX1 TFRC PSENEN APP STX8
